Disease: congenital myopathy 9B
Species: Xenopus tropicalis
Database: Alliance of Genome Resources disease annotations
Description: A congenital myopathy that is neonatal hypotonia followed by mildly delayed walking in childhood, mainly affecting proximal muscles, and that has material basis in homozygous mutation in the FXR1 gene on chromosome 3q28. Biallelic mutation in the FXR1 gene also causes CMYP9A.
Identifier: DOID:0081344
Synonyms: CMYO9B; CMYP9B; Congenital Myopathy 9B, Proximal, with Minicore Lesions; Congenital Proximal Myopathy with Minicore Lesions; MYOPMIL; ongenital proximal myopathy 9B with minicore lesions
Parent terms: is a autosomal recessive disease; is a congenital myopathy
Evidence codes: IEA electronic annotation

Associated genes (1):
- fxr1 (FMR1 autosomal homolog 1): implicated via orthology, IEA based on FXR1 (Hsa)
